Organism: Homo sapiens
Source: miEAA, NPInter mature

microRNAs (13):
hsa-miR-100-3p hsa-miR-1236-3p hsa-miR-1299 hsa-miR-136-3p hsa-miR-138-2-3p hsa-miR-155-3p hsa-miR-3125 hsa-miR-3140-3p hsa-miR-328-3p hsa-miR-342-3p hsa-miR-376c-3p hsa-miR-4268 hsa-miR-581

microRNA set: EPHA5
